# UAUAAGC

Organism: Arabidopsis thaliana
Source: miEAA, miRBase Seed family mature

microRNAs (1):
ath-miR844-3p
